# ZNF486 (zinc finger protein 486)

Organism: Homo sapiens
Source: ChEA3 tissue library, adipose
Content: genes co-expressed with the factor in samples of this tissue

Co-expressed genes (300):
PUS7L, MTAP, ZNF587, ZNF773, LIN54, ZNF470, ZNF585B, ZNF555, DNAJC10, ALG11, ZNF623, SLC30A4, DENND2C, MCPH1, ZNF708, TYW5, BDP1, ZNF347, TMOD3, PPIP5K2, QTRT2, GCC2, TMEM67, NPAT, KIF3A,
ZNF737, PLEKHA5, QSER1, TRPM7, VPS13B, ZNF626, TEX10, CCDC90B, ZNF549, ZNF714, ZNF292, BCAS4, ZNF439, VIRMA, EFHC1, IFT81, TOGARAM1, ZNF264, TFPI, TCAF2, SFT2D2, ZNF667, ZNF674, CPLANE1, ZNF225,
PRDM5, ZMYM4, NF1, TRIP11, ZZZ3, ZNF81, PHF3, SPEF2, XRN1, KIAA0586, THAP6, PCNX4, MSH6, PEAK1, TBC1D32, ZNF675, MTRFR, ZNF283, SPICE1, ABI2, FIRRM, ZNF611, ZDBF2, ZNF605, GIGYF2,
GLB1L3, AC063976.7, CCDC30, RSF1, DOCK7, SRFBP1, TPR, ANKRD26, ZCCHC7, DNAJC16, DLEU1, ADGRD2, ZNF780B, XRCC2, ZNF619, USP45, ZNF670-ZNF695, ZNF782, CYP20A1, TCEANC2, PDE6A, CCDC171, MBD5, TEX9, GADL1,
CCDC148, BTBD7, MYLK3, AC156455.2, SLC60A2, ZNF660, ANXA13, MAP3K13, ZNF141, KIAA2012, CHP2, STK3, NIN, MLH3, ACSM2A, SHPRH, ZNHIT6, KCNV1, MPHOSPH9, RIF1, ZNF440, GALR1, GMEB1, CCDC122, ZNF175,
FNDC3B, PHF20L1, AKR1B15, DPY19L3, CYB5R4, UGT1A1, GOLGB1, ZNF665, REV3L, ZNF431, CTD-2554C21.2, EDRF1, MCM9, DIS3, DDHD1, ZNF790, FAM227A, ZNF587B, DPY19L2P2, CDK12, ODF2L, EFCAB5, NBPF9, CEP152, ZNF621,
ZSCAN30, POFUT3, AK9, ZBTB38, ZNF713, SRD5A1, AKAP11, KDM5A, SMAD2, ICE1, ZNF542P, ZNF814, CHML, ZNF480, TPH2, ZNF429, TMEM106B, TUT4, MTPAP, RP11-386I23.1, GSTCD, UGGT2, BOD1L1, ZNF595, ZFP82,
ZC3H12C, PATE4, ZNF487, CCDC144A, CFAP69, SEC24B, ZNF639, PCM1, GTF2H2, PCDHGA6, LDHAL6CP, PIK3C3, AKAP9, CTD-2311M21.2, TTC21B, DZIP3, ZNF280D, DNAL1, HSD17B2, ZNF451, NRDE2, EYS, CFAP251, NWD1, PXYLP1,
FUT2, GMPS, GOLGA8R, ALMS1, AGO3, SDCCAG8, ZNF136, LIN28A, SCLT1, CSMD3, TSPAN19, BNC2, CAPS2, ZNF519, EPPIN, ZNF614, HTRA4, POLK, ERCC6L2, PCDHGA8, NEK1, ZEB1, ABRAXAS1, BRWD3, SETX,
AVL9, SPINK9, IRAK1BP1, AC008072.1, DST, RP11-124L9.2, ZC3H14, SNIP1, GOSR1, CDC42BPA, CTD-2245F17.3, CHD9, ZNF562, ZNF197, ZC3HAV1L, ZNF567, SEH1L, PTPN14, SPATS2, OTULIN, UNC80, PLA2G4D, ZNF365, RP11-646I6.3, ACSM2B,
USF3, POTEC, CBX5, KAT6B, PIBF1, CHMP1B2P, ZNF616, CEP350, ATP10B, RP11-9J18.1, DNAH7, SEC14L6, CCDC38, ZNF417, ZBTB24, PPP2R3A, C12orf60, ANKRD36B, INTU, TNFRSF9, ZNF93, SCAI, C2orf81, ALOX12P2, RAD9B,
MPV17L, NOPCHAP1, ZNF791, CTCFL, TMEM236, MED17, NPAP1, PPHLN1, ELK4, FAM227B, GPATCH2L, TSEN2, GJC1, SBF2, ZNF765, RPAP2, ZNF354C, SLFN12L, EPS15P1, ATM, C4BPB, ZNF681, FMO5, LINC02898, FBXL2
